# DEL

Organism: Homo sapiens
Source: Harmonizome dataset COSMIC Cell Line Gene Mutation Profiles
Set type: cell line
Association: gene-cell line associations by mutation of gene in cell line
Measurement: gene mutation by data aggregation

Genes (366):
PIEZO1, CREBBP, SLC17A8, PRMT7, CGAS, MUC5AC, PNPLA7, ATOH1, MYOZ2, UNC93A, ATL2, ATR, LRIG2, MAGI3, CYLC1, GDPD3, ADGRF2P, CES2, LEMD1, NBAS, GJD2, ADGRG2, HAS3, IGSF8, SMG1,
LRRC8C, NSD3, CUTA, CARD11, RSAD1, RFX6, COL18A1, HECA, MME, HOXB1, CACNA2D4, ZNF334, PCLAF, CNTD1, SLC44A2, C2CD3, IL16, FMN2, GRIK4, PGLYRP1, MAPK12, PRDM15, FGF10, PKP1, SMOX,
BAHCC1, ANKRD50, LILRA4, SUPT16H, IFNAR1, DNAH11, NOTUM, GLI3, YTHDC2, NR5A1, CRKL, ARHGAP17, INHBE, KLHL4, GPHN, TLN2, BICD2, SLC29A1, SLC10A6, ADRA2A, ASGR2, PRDM9, MUC5B, GRM2, TF,
NOTCH3, ABCA2, CILP, CPLX4, BTG2, YWHAG, DST, SETD2, SLC39A4, CASKIN1, HLA-DQB1, FRG2B, H4C11, EVPLL, KIR2DS4, PSIP1, ACD, ANK2, FCRL6, KLF5, SEMA6C, TENM2, SMARCC2, FARP2, FGD1,
GRXCR2, FLG, GPX2, OR51L1, KRTAP4-9, ARL6IP4, MAMDC4, DCAF12L1, DYNLT1, ABCC1, TAS2R43, ZNF799, PCLO, KCNC2, INO80B, E2F3, POLD3, MAN2A1, HELB, ILK, SERPINA4, LEKR1, PIP4P2, PCBP2, PFKP,
LIMCH1, KCNH2, ZDBF2, RTN1, CPZ, OR10J1, TCF19, ZNF599, DVL1, NCOA4, PCDH17, FLRT3, CSMD1, RIPOR2, MCPH1, ATP6V0E2, TPX2, TKT, TRAPPC1, MOXD1, NANOS3, TAAR6, PKHD1L1, COIL, ZNF443,
SMCHD1, PDZRN3, LRP2, R3HDM1, CALCRL, COL9A3, FHOD3, NLRP11, TAS2R46, GOLGA3, OR1S2, RPS15, TCEA2, OR52R1, ZEB1, ACOT7, TDRD12, NLRP2, TGS1, NES, OR8B2, TSPAN3, VIM, CACNA1S, RFX8,
ACTN2, PSME3IP1, CNTNAP4, ZNF263, BTAF1, COX20, LOXL3, MDH2, TNFRSF10B, NUP155, MARS1, CDK13, NAV3, PPP4R4, SLC12A7, DNAJA3, AKR1C8, PTPDC1, LRP1B, PKD1, APBB3, ADAD2, RAC1, NPFFR2, MUC4,
FOXN2, PSMA4, TROAP, SLC12A3, FCGR3B, SIGLEC12, PCDH12, NUDCD1, TAPBP, LRRC4B, CHCHD2, FOXM1, SYT3, MYH1, HLA-B, FTMT, ZC3H18, CCDC144A, SH3GLB2, NAGA, OXSR1, NEDD9, PCDHB2, TFPI2, DUS3L,
MUC2, OR8K3, SIGLEC10, PPP1R16A, GGT5, RHOBTB1, CYP2A13, ERO1B, RPS9, PRG4, LAMA5, XAB2, UTP15, KRTAP4-8, ROR1, CEP350, GABBR1, RPS4Y1, FBXW12, SYNE1, TBX21, CNTNAP5, FAT3, PSG9, EPHA3,
PPP1R15A, TEX13A, MPV17L, OR10X1, KLRF1, ENC1, CLRN3, TSPY2, B4GALNT4, OTOG, PRKAG1, BYSL, TRHR, ZBTB46, STEAP2, CRIPAK, NUP188, PSMD12, RAB28, POLM, WDR44, PAPSS1, SLC4A9, PRKG1, TDRD6,
ACSM2B, ZC3H3, KIF26B, HTR3E, ADGRA1, FHIP2B, TP53, KDR, CLECL1, MPDZ, APOB, PRPF38B, C6, DENND6A, DMD, ADAM9, MYO3B, UMODL1, ZSCAN31, TET2, KCTD15, DLC1, ATAD3B, PFAS, HIPK4,
SELP, PRPH2, CMYA5, DPEP1, GNPDA1, PDXDC2P-NPIPB14P, CHD7, LBR, TTN, IQUB, ST8SIA6, ZNF521, ADCY1, GRK3, PNMA8A, PCDHAC2, DCTN6, OPHN1, CAT, ZNF646, ALG1, FCGBP, PHF1, TPR, EDC4,
SON, CCDC144BP, FRMD4B, KASH5, EGF, SLC8A1, CAND2, PXDNL, SLC1A3, CA14, STAG2, COL19A1, PLCE1, STK31, HNF1B, GLT1D1, CAPN9, OR10H2, DSCAML1, ZNF550, VDAC2, KIAA1614, NOTCH1, ZBTB41, BOD1L1,
UBXN4, NLGN2, CLIP1, LUZP2, RBBP6, GIMAP4, STT3A, NBPF14, NDOR1, SOX5, ZFR2, SRFBP1, SGCD, CFAP73, FRMD4A, OR2S2
